# HNF4A (hepatocyte nuclear factor 4 alpha) (part 1 of 8)

Organism: Homo sapiens
Source: GTRD 20.06
Method: at least one ChIP-seq meta-cluster of the factor in the promoter, -1000 to +100 bp from the transcription start site

Bound genes (22449):
7SK, A1BG, A1BG-AS1, A1CF, A2M, A2M-AS1, A2ML1, A3GALT2, A4GALT, AAAS, AACS, AADAC, AADACP1, AADAT, AAGAB, AAK1, AAMDC, AAMP, AANAT, AAR2, AARS1, AARS2, AARSD1, AASDH, AASDHPPT,
AASS, AATBC, AATF, ABALON, ABAT, ABCA1, ABCA10, ABCA11P, ABCA13, ABCA15P, ABCA17P, ABCA2, ABCA3, ABCA4, ABCA5, ABCA6, ABCA7, ABCA8, ABCA9, ABCA9-AS1, ABCB1, ABCB10, ABCB11, ABCB4, ABCB6,
ABCB7, ABCB8, ABCB9, ABCC1, ABCC10, ABCC11, ABCC12, ABCC13, ABCC2, ABCC3, ABCC4, ABCC5, ABCC5-AS1, ABCC6, ABCC6P1, ABCC6P2, ABCC8, ABCC9, ABCD1, ABCD2, ABCD3, ABCD4, ABCE1, ABCF1, ABCF2,
ABCF3, ABCG1, ABCG2, ABCG5, ABCG8, ABHD1, ABHD10, ABHD11, ABHD12, ABHD12B, ABHD13, ABHD14A, ABHD14A-ACY1, ABHD14B, ABHD15, ABHD16A, ABHD17A, ABHD17B, ABHD17C, ABHD18, ABHD2, ABHD3, ABHD4, ABHD5, ABHD6,
ABHD8, ABI1, ABI2, ABI3BP, ABITRAM, ABL1, ABL2, ABLIM1, ABLIM2, ABLIM3, ABO, ABR, ABRACL, ABRAXAS1, ABRAXAS2, ABT1, ABTB1, ABTB2, ABTB3, AC001226.1, AC002064.2, AC002128.2, AC002310.2, AC002310.4, AC002384.1,
AC002456.1, AC002470.1, AC002553.1, AC003101.2, AC003102.1, AC003681.1, AC003685.1, AC003991.1, AC004053.1, AC004069.1, AC004080.4, AC004156.1, AC004160.1, AC004160.2, AC004223.2, AC004231.3, AC004233.1, AC004233.2, AC004233.3, AC004241.2, AC004241.4, AC004263.1, AC004381.1, AC004461.2, AC004471.1,
AC004477.3, AC004594.1, AC004597.1, AC004672.2, AC004706.1, AC004771.3, AC004771.4, AC004801.6, AC004803.1, AC004817.3, AC004825.2, AC004828.1, AC004832.4, AC004832.5, AC004839.2, AC004869.2, AC004870.2, AC004888.1, AC004895.1, AC004908.2, AC004917.1, AC004918.4, AC004948.1, AC005005.3, AC005013.1,
AC005041.3, AC005154.4, AC005162.2, AC005180.1, AC005224.1, AC005225.2, AC005229.4, AC005256.1, AC005280.1, AC005288.1, AC005304.1, AC005332.4, AC005342.1, AC005355.1, AC005379.1, AC005381.1, AC005486.1, AC005519.1, AC005523.1, AC005529.1, AC005540.1, AC005586.2, AC005606.2, AC005614.1, AC005616.1,
AC005618.1, AC005625.1, AC005632.3, AC005696.1, AC005696.2, AC005746.1, AC005753.1, AC005759.1, AC005779.1, AC005779.2, AC005785.1, AC005786.2, AC005789.1, AC005828.4, AC005899.3, AC005901.1, AC005906.2, AC005908.2, AC005909.1, AC005920.1, AC005920.4, AC005921.2, AC005972.1, AC005972.3, AC006026.3,
AC006033.2, AC006064.1, AC006065.3, AC006065.4, AC006076.1, AC006116.9, AC006141.1, AC006157.1, AC006159.2, AC006213.2, AC006238.1, AC006270.1, AC006299.1, AC006357.1, AC006372.2, AC006449.6, AC006483.2, AC006504.7, AC006581.1, AC006960.2, AC006960.3, AC006974.2, AC007029.1, AC007114.2, AC007218.1,
AC007250.1, AC007349.1, AC007383.3, AC007403.1, AC007405.3, AC007491.1, AC007493.2, AC007570.1, AC007601.2, AC007637.1, AC007638.1, AC007655.1, AC007656.2, AC007663.3, AC007686.3, AC007780.1, AC007786.2, AC007834.1, AC007879.3, AC007881.2, AC007881.3, AC007950.2, AC007991.3, AC007993.2, AC007998.4,
AC008035.1, AC008060.2, AC008063.2, AC008083.3, AC008115.1, AC008121.2, AC008164.1, AC008250.1, AC008250.2, AC008264.2, AC008403.3, AC008406.3, AC008434.1, AC008438.2, AC008440.3, AC008443.3, AC008443.4, AC008494.3, AC008572.1, AC008592.2, AC008608.2, AC008622.2, AC008655.2, AC008667.1, AC008667.3,
AC008667.4, AC008669.1, AC008686.1, AC008687.2, AC008700.1, AC008703.1, AC008731.1, AC008734.2, AC008735.1, AC008735.2, AC008738.1, AC008738.2, AC008738.3, AC008738.5, AC008738.6, AC008750.5, AC008763.1, AC008764.6, AC008808.2, AC008840.1, AC008869.1, AC008875.1, AC008878.4, AC008895.1, AC008897.2,
AC008897.3, AC009041.1, AC009065.7, AC009081.1, AC009087.1, AC009088.3, AC009093.2, AC009093.4, AC009093.6, AC009097.2, AC009097.3, AC009097.4, AC009118.2, AC009120.5, AC009126.1, AC009127.1, AC009133.2, AC009133.4, AC009137.1, AC009159.2, AC009163.1, AC009163.7, AC009166.1, AC009229.1, AC009269.3,
AC009269.5, AC009292.2, AC009309.1, AC009403.2, AC009407.1, AC009486.1, AC009495.3, AC009505.1, AC009509.2, AC009560.1, AC009570.1, AC009720.1, AC009779.5, AC009812.1, AC009831.1, AC009950.1, AC009961.1, AC009970.1, AC010185.1, AC010198.1, AC010201.1, AC010205.1, AC010271.2, AC010273.3, AC010280.1,
AC010319.3, AC010319.5, AC010325.2, AC010327.5, AC010333.3, AC010335.1, AC010336.1, AC010336.2, AC010336.3, AC010401.1, AC010487.3, AC010504.1, AC010542.2, AC010547.2, AC010654.1, AC010719.1, AC010735.2, AC010745.2, AC010761.2, AC010761.5, AC010761.6, AC010834.1, AC010894.3, AC010907.2, AC010913.1,
AC010973.2, AC010976.1, AC010980.1, AC010983.1, AC010997.2, AC010997.3, AC010997.5, AC011131.1, AC011363.1, AC011374.1, AC011374.2, AC011389.2, AC011445.2, AC011450.1, AC011455.1, AC011462.2, AC011466.1, AC011468.5, AC011481.1, AC011491.3, AC011495.3, AC011498.1, AC011511.3, AC011518.1, AC011524.1,
AC011586.1, AC011601.1, AC011603.3, AC011676.4, AC011700.1, AC011731.1, AC011753.2, AC011815.1, AC011815.2, AC011897.1, AC011978.2, AC012038.1, AC012073.1, AC012150.1, AC012291.2, AC012306.2, AC012313.7, AC012313.9, AC012317.1, AC012358.3, AC012363.1, AC012366.1, AC012368.1, AC012368.2, AC012409.1,
AC012464.3, AC012485.1, AC012485.2, AC012501.2, AC012506.2, AC012511.1, AC012531.1, AC012560.1, AC012564.1, AC012615.1, AC012615.4, AC012676.3, AC013356.3, AC013394.1, AC013403.2, AC013436.1, AC013451.2, AC013546.1, AC013549.3, AC013565.3, AC013726.1, AC013762.1, AC015468.3, AC015563.1, AC015660.2,
AC015712.1, AC015712.7, AC015722.1, AC015726.1, AC015795.1, AC015802.1, AC015802.3, AC015802.4, AC015802.5, AC015813.1, AC015813.4, AC015849.2, AC015871.4, AC015878.2, AC015908.4, AC015911.2, AC015912.1, AC015912.3, AC015917.2, AC015936.2, AC015967.1, AC016027.1, AC016257.1, AC016383.1, AC016405.2,
AC016586.1, AC016700.3, AC016735.1, AC016737.2, AC016738.1, AC016773.1, AC016831.1, AC016831.5, AC016876.3, AC017083.1, AC017100.1, AC017104.3, AC018358.1, AC018521.2, AC018521.3, AC018521.6, AC018521.7, AC018558.2, AC018616.1, AC018635.2, AC018653.1, AC018653.3, AC018761.1, AC018761.2, AC018761.3,
AC018814.1, AC018878.1, AC018926.2, AC019131.1, AC019133.1, AC019193.2, AC019197.1, AC019254.1, AC019349.1, AC020558.1, AC020656.2, AC020659.2, AC020663.2, AC020765.2, AC020891.1, AC020891.2, AC020891.3, AC020900.1, AC020908.3, AC020910.2, AC020910.5, AC020922.4, AC020931.1, AC020978.4, AC020978.5,
AC021016.3, AC021188.1, AC021192.1, AC021242.3, AC021491.4, AC021549.1, AC021739.2, AC021785.1, AC022007.1, AC022098.2, AC022098.4, AC022113.1, AC022146.2, AC022150.2, AC022154.1, AC022167.1, AC022201.2, AC022336.2, AC022364.1, AC022392.1, AC022400.4, AC022498.1, AC022509.3, AC022509.4, AC022511.1,
AC022596.2, AC022613.2, AC022706.1, AC022733.2, AC022762.1, AC022784.3, AC022784.6, AC022858.1, AC022916.1, AC023034.2, AC023137.1, AC023300.1, AC023469.2, AC023509.3, AC023790.2, AC023794.5, AC023794.6, AC023906.3, AC024028.1, AC024075.1, AC024267.6, AC024451.4, AC024575.1, AC024651.2, AC024909.1,
AC025048.1, AC025165.4, AC025165.5, AC025176.1, AC025257.1, AC025259.1, AC025262.1, AC025271.3, AC025283.2, AC025287.2, AC025370.1, AC025437.3, AC025437.4, AC025442.1, AC025580.3, AC025766.1, AC025810.1, AC025857.2, AC025871.2, AC026124.2, AC026191.1, AC026202.2, AC026202.3, AC026316.3, AC026367.2,
AC026369.2, AC026401.1, AC026401.2, AC026458.2, AC026461.3, AC026471.1, AC026471.4, AC026471.5, AC026691.1, AC026780.2, AC026785.3, AC026803.2, AC026992.1, AC027031.2, AC027277.1, AC027277.2, AC027288.1, AC027307.1, AC027335.1, AC027449.1, AC027514.2, AC027601.3, AC027644.3, AC027682.4, AC027682.5,
AC027682.6, AC027688.2, AC027763.2, AC027796.1, AC027801.1, AC032019.1, AC034102.3, AC034102.6, AC034223.1, AC034232.2, AC040914.1, AC040934.1, AC044839.2, AC044849.1, AC048341.2, AC051619.4, AC051619.6, AC051619.7, AC051619.8, AC051649.1, AC053503.5, AC055717.2, AC055811.1, AC055811.3, AC060766.4,
AC061975.1, AC062004.1, AC062015.1, AC063919.1, AC063947.1, AC063962.1, AC063976.1, AC064801.1, AC064807.3, AC064836.3, AC064852.1, AC067750.1, AC067817.2, AC067838.1, AC067930.1, AC068025.1, AC068196.1, AC068205.1, AC068205.2, AC068234.3, AC068295.1, AC068385.1, AC068389.2, AC068418.1, AC068473.5,
AC068492.1, AC068580.1, AC068675.1, AC068724.1, AC068726.1, AC068790.6, AC068831.6, AC068888.2, AC068987.2, AC068987.3, AC069120.1, AC069148.1, AC069185.1, AC069209.1, AC069213.1, AC069234.4, AC069307.1, AC072062.1, AC073046.1, AC073050.1, AC073062.1, AC073257.1, AC073263.2, AC073283.2, AC073311.1,
AC073314.1, AC073333.1, AC073389.1, AC073508.3, AC073626.1, AC073655.1, AC073655.2, AC073657.1, AC073842.1, AC073842.2, AC073896.4, AC073957.1, AC074032.1, AC074044.1, AC074050.2, AC074099.1, AC074212.1, AC074257.1, AC074286.1, AC074327.1, AC078795.3, AC078802.1, AC078846.1, AC078850.2, AC078880.1,
AC078883.2, AC078929.1, AC078962.3, AC079070.1, AC079171.1, AC079305.1, AC079305.3, AC079313.2, AC079336.1, AC079384.1, AC079447.1, AC079598.1, AC079610.1, AC079766.1, AC079790.1, AC079834.2, AC079866.2, AC079907.1, AC079949.1, AC079949.2, AC080013.3, AC080013.5, AC080078.1, AC080188.1, AC083801.2,
AC083843.2, AC083880.1, AC083900.1, AC084018.1, AC084018.2, AC084030.1, AC084082.1, AC084125.1, AC084262.1, AC084357.2, AC084706.1, AC084781.2, AC084809.1, AC084864.1, AC084871.1, AC087164.1, AC087190.2, AC087239.1, AC087276.2, AC087277.2, AC087280.2, AC087289.2, AC087289.5, AC087388.1, AC087500.2,
AC087501.3, AC087518.1, AC087521.3, AC087612.1, AC087623.1, AC087623.2, AC087623.3, AC087749.2, AC087752.3, AC087885.1, AC090049.1, AC090115.1, AC090150.2, AC090206.1, AC090229.1, AC090236.2, AC090260.1, AC090360.1, AC090398.1, AC090527.3, AC090607.5, AC090618.1, AC090630.1, AC090772.1, AC090791.1,
AC090826.2, AC090844.2, AC090912.1, AC090948.3, AC090952.2, AC090970.1, AC091043.1, AC091045.1, AC091053.2, AC091062.1, AC091133.3, AC091153.2, AC091153.4, AC091167.5, AC091173.1, AC091179.1, AC091180.5, AC091212.1, AC091271.1, AC091563.1, AC091564.6, AC091729.2, AC091820.2, AC091917.1, AC091965.1,
AC091979.2, AC092067.1, AC092068.3, AC092071.1, AC092111.1, AC092112.1, AC092117.1, AC092119.2, AC092119.3, AC092120.1, AC092130.1, AC092140.1, AC092142.2, AC092143.2, AC092155.1, AC092171.4, AC092279.1, AC092295.1, AC092336.1, AC092431.1, AC092590.1, AC092634.4, AC092653.1, AC092666.1, AC092674.1,
AC092675.1, AC092687.1, AC092687.2, AC092720.1, AC092756.1, AC092807.3, AC092902.2, AC092920.1, AC092941.1, AC092941.2, AC092944.1, AC092953.2, AC093072.1, AC093152.1, AC093157.2, AC093159.1, AC093248.1, AC093249.2, AC093277.1, AC093424.1, AC093503.1, AC093503.2, AC093512.1, AC093523.1, AC093585.1,
AC093620.1, AC093627.3, AC093627.7, AC093725.2, AC093726.1, AC093732.1, AC093732.2, AC093799.1, AC093904.1, AC093911.1, AC095057.2, AC096536.2, AC096588.1, AC096649.1, AC096920.1, AC097065.2, AC097358.2, AC097372.1, AC097381.3, AC097532.2, AC097639.1, AC097641.2, AC098828.2, AC098850.2, AC098934.4,
AC099066.1, AC099313.1, AC099329.1, AC099343.2, AC099482.1, AC099508.1, AC099508.2, AC099509.2, AC099524.1, AC099541.1, AC099681.2, AC099684.3, AC099811.5, AC100778.1, AC100778.3, AC100781.1, AC100788.1, AC100791.1, AC100791.2, AC100791.3, AC100793.2, AC100832.2, AC100835.1, AC100871.2, AC100872.2,
AC103591.3, AC103702.1, AC103703.1, AC103719.1, AC103724.3, AC103739.1, AC103808.3, AC103855.3, AC103925.1, AC103952.1, AC103987.2, AC104051.1, AC104063.1, AC104071.1, AC104123.1, AC104135.1, AC104187.1, AC104316.2, AC104389.2, AC104389.5, AC104393.1, AC104411.1, AC104457.2, AC104461.1, AC104472.1,
AC104506.1, AC104521.1, AC104532.2, AC104534.1, AC104564.3, AC104564.4, AC104640.1, AC104662.2, AC104695.4, AC104758.5, AC104823.1, AC105020.1, AC105020.6, AC105046.1, AC105137.2, AC105219.2, AC105271.1, AC105429.1, AC105935.1, AC105935.2, AC106028.2, AC106028.4, AC106037.3, AC106739.1, AC106799.1,
AC106820.4, AC106874.1, AC107074.1, AC107884.2, AC108002.1, AC108058.1, AC108134.2, AC108134.3, AC108136.1, AC108449.3, AC108463.2, AC108472.1, AC108488.1, AC108488.2, AC108673.2, AC108681.1, AC108693.2, AC108751.4, AC108868.2, AC109322.1, AC109454.2, AC109460.4, AC109597.2, AC110058.1, AC110285.2,
AC110285.5, AC110285.6, AC110760.1, AC110769.2, AC110792.2, AC111149.2, AC111182.1, AC112220.2, AC112236.2, AC112503.1, AC112907.1, AC112907.3, AC113146.1, AC113192.3, AC113398.2, AC114271.1, AC114321.1, AC114401.1, AC114488.3, AC114489.1, AC114730.1, AC114781.2, AC114803.1, AC114812.2, AC114814.1,
AC114956.1, AC114956.3, AC115618.1, AC116021.1, AC116025.2, AC116035.1, AC116036.2, AC116351.2, AC117386.2, AC117394.2, AC117462.1, AC117465.1, AC118553.1, AC118658.1, AC118754.2, AC118755.2, AC119427.1, AC119677.1, AC120024.1, AC120042.3, AC120498.10, AC120498.9, AC121338.1, AC121757.1, AC121761.2,
AC121764.1, AC123595.2, AC124066.1, AC124067.4, AC124254.2, AC124276.1, AC124283.1, AC124283.3, AC124784.1, AC124861.1, AC124944.1, AC125494.1, AC125494.2, AC125603.3, AC125613.1, AC126696.1, AC126763.1, AC126773.6, AC127002.2, AC127024.2, AC127024.3, AC127496.5, AC127496.6, AC127521.1, AC127894.1,
AC128687.2, AC128709.1, AC129492.2, AC129510.1, AC130343.2, AC130371.2, AC130650.1, AC131009.2, AC131159.1, AC131159.2, AC131212.1, AC131235.3, AC131254.2, AC132872.1, AC132872.3, AC133106.1, AC133539.1, AC133550.3, AC133552.5, AC133919.1, AC133919.2, AC134043.2, AC134312.6, AC134349.1, AC134682.1,
AC134772.1, AC135012.2, AC135048.3, AC135050.3, AC135050.4, AC135050.5, AC135178.4, AC135279.4, AC135371.1, AC136475.5, AC136475.7, AC136618.1, AC137579.1, AC137579.2, AC137590.2, AC137630.3, AC137735.1, AC137834.2, AC137936.1, AC138028.6, AC138123.1, AC138207.4, AC138331.1, AC138466.1, AC138512.1,
AC139149.1, AC139530.1, AC139887.1, AC140118.1, AC140725.1, AC142472.1, AC144450.1, AC144836.1, AC145124.1, AC145207.1, AC145207.2, AC145207.7, AC145285.2, AC145285.3, AC145285.6, AC211433.2, AC211476.2, AC231533.1, AC233280.1, AC233702.9, AC233728.1, AC233992.1, AC233992.3, AC239727.1, AC239799.1,
AC242426.2, AC242426.3, AC242842.1, AC243547.2, AC243571.2, AC243585.2, AC243965.2, AC243967.3, AC244034.2, AC244100.2, AC244250.1, AC244453.2, AC245014.1, AC245014.3, AC245041.2, AC245052.1, AC245128.3, AC245140.2, AC245519.1, AC245884.8, AC247036.1, AC254629.1, AC254633.1, ACAA1, ACAA2,
ACACA, ACACB, ACAD10, ACAD11, ACAD8, ACAD9, ACADL, ACADM, ACADS, ACADSB, ACADVL, ACAP1, ACAP2, ACAP3, ACAT1, ACAT2, ACBD3, ACBD4, ACBD5, ACBD7, ACCS, ACD, ACE, ACE2, ACE2-DT,
ACER2, ACER3, ACHE, ACIN1, ACKR1, ACKR2, ACKR3, ACKR5, ACLY, ACMSD, ACO1, ACO2, ACOT1, ACOT11, ACOT12, ACOT13, ACOT2, ACOT4, ACOT6, ACOT7, ACOT8, ACOT9, ACOX1, ACOX2, ACOX3,
ACOXL, ACP1, ACP2, ACP3, ACP5, ACP6, ACR, ACRBP, ACSBG2, ACSF2, ACSF3, ACSL1, ACSL3, ACSL4, ACSL5, ACSL6, ACSM1, ACSM2A, ACSM2B, ACSM3, ACSM5, ACSS1, ACSS2, ACSS3, ACTA2,
ACTB, ACTG1, ACTG1P25, ACTL10, ACTL6A, ACTL6B, ACTL7B, ACTMAP, ACTN1, ACTN1-DT, ACTN2, ACTN3, ACTN4, ACTR10, ACTR1A, ACTR2, ACTR3, ACTR3B, ACTR3C, ACTR5, ACTR6, ACTR8, ACTRT2, ACVR1, ACVR1B,
ACVR1C, ACVR2A, ACVR2B, ACVR2B-AS1, ACVRL1, ACY1, ACY3, ACYP1, ACYP2, AD000671.3, ADA, ADA2, ADAM10, ADAM11, ADAM12, ADAM15, ADAM17, ADAM22, ADAM28, ADAM8, ADAM9, ADAMTS1, ADAMTS12, ADAMTS14, ADAMTS15,
ADAMTS16, ADAMTS16-DT, ADAMTS17, ADAMTS18, ADAMTS19, ADAMTS3, ADAMTS4, ADAMTS6, ADAMTS7, ADAMTS7P4, ADAMTS9, ADAMTS9-AS1, ADAMTSL1, ADAMTSL3, ADAMTSL4, ADAMTSL5, ADAP1, ADAP2, ADAR, ADARB1, ADAT1, ADAT2, ADAT3, ADCK1, ADCK2,
ADCK5, ADCY1, ADCY10, ADCY3, ADCY4, ADCY6, ADCY6-DT, ADCY7, ADCY8, ADCY9, ADD1, ADD3, ADD3-AS1, ADGB, ADGB-DT, ADGRA3, ADGRA3P1, ADGRB2, ADGRB3, ADGRD1, ADGRD2, ADGRE2, ADGRE3, ADGRE5, ADGRF1,
ADGRF3, ADGRF4, ADGRG1, ADGRG3, ADGRG6, ADGRG7, ADGRL1, ADGRL1-AS1, ADGRL2, ADGRL3, ADGRV1, ADH1B, ADH1C, ADH4, ADH5, ADH5P3, ADH6, ADHFE1, ADI1, ADIG, ADIPOR1, ADIPOR2, ADIRF, ADISSP, ADK,
ADM, ADM2, ADNP, ADNP2, ADO, ADORA1, ADORA2A, ADORA2A-AS1, ADORA2B, ADORA3, ADPGK, ADPGK-AS1, ADPRH, ADPRHL1, ADPRM, ADPRS, ADRA1A, ADRA1B, ADRA1D, ADRA2A, ADRA2B, ADRA2C, ADRB1, ADRB3, ADRM1,
ADSL, ADSS1, ADSS2, ADTRP, AEBP2, AEN, AF015720.1, AF111167.1, AF124730.1, AF127577.3, AF129075.2, AF129408.1, AF213884.3, AFAP1, AFAP1-AS1, AFAP1L2, AFDN, AFF1, AFF4, AFF4-DT, AFG1L, AFG2A, AFG2B, AFG3L1P, AFG3L2,
AFM, AFMID, AFP, AFTPH, AGA, AGAP1, AGAP1-IT1, AGAP2, AGAP2-AS1, AGAP3, AGBL2, AGBL3, AGBL4-AS1, AGBL5, AGBL5-AS1, AGFG1, AGFG2, AGGF1, AGK, AGK-DT, AGL, AGMAT, AGMO, AGO1, AGO2,
AGO3, AGO4, AGPAT1, AGPAT2, AGPAT3, AGPAT4, AGPAT4-IT1, AGPAT5, AGPS, AGPS-DT, AGR2, AGR3, AGRN, AGRP, AGT, AGTPBP1, AGTR1, AGTRAP, AGXT, AGXT2, AHCTF1, AHCY, AHCYL1, AHCYL2, AHDC1,
AHI1, AHI1-DT, AHNAK, AHNAK2, AHR, AHRR, AHSA1, AHSA2P, AHSG, AIDA, AIF1, AIF1L, AIFM1, AIFM2, AIFM3, AIG1, AIM2, AIMP1, AIMP2, AIP, AIPL1, AIRE, AIRIM, AJ009632.2, AJ239318.1,
AJAP1, AJM1, AJUBA, AK1, AK2, AK3, AK4, AK5, AK6, AK6P2, AK7, AK9, AKAIN1, AKAP1, AKAP1-DT, AKAP10, AKAP11, AKAP13, AKAP17A, AKAP19, AKAP2, AKAP3, AKAP5, AKAP6, AKAP7,
AKAP8, AKAP8L, AKAP9, AKIP1, AKIRIN1, AKIRIN2, AKNA, AKNAD1, AKR1A1, AKR1B1, AKR1B10, AKR1C1, AKR1C2, AKR1C3, AKR1C4, AKR1D1, AKR7A2, AKR7A3, AKR7L, AKT1, AKT1S1, AKT2, AKT3, AKTIP, AL008582.1,
AL008635.1, AL008718.2, AL008726.1, AL008729.2, AL008733.1, AL009181.1, AL020994.1, AL020996.1, AL020996.3, AL020997.2, AL021578.1, AL021707.3, AL021707.5, AL021878.2, AL022157.1, AL022313.2, AL022315.1, AL022318.1, AL022322.2, AL022328.1, AL022724.2, AL023693.1, AL023803.3, AL023806.1, AL023881.1,
AL031123.2, AL031274.1, AL031275.1, AL031280.1, AL031432.3, AL031587.4, AL031593.1, AL031598.1, AL031600.2, AL031665.2, AL031667.3, AL031767.1, AL031848.1, AL031848.2, AL033381.1, AL033384.1, AL033528.2, AL034349.1, AL034374.1, AL034376.2, AL034428.1, AL034548.1, AL035045.1, AL035420.3, AL035427.1,
AL035701.1, AL049536.1, AL049541.2, AL049594.1, AL049597.2, AL049612.1, AL049748.1, AL049775.2, AL049780.2, AL049794.2, AL049796.1, AL049840.4, AL049871.1, AL049874.3, AL050320.1, AL050338.1, AL050343.2, AL050403.2, AL050404.1, AL078581.4, AL078587.1, AL078645.1, AL080248.1, AL080251.1, AL080276.2,
AL080313.1, AL080317.1, AL096869.3, AL109614.1, AL109811.4, AL109933.1, AL109945.1, AL109954.1, AL109976.1, AL110292.1, AL117332.1, AL117335.1, AL117339.4, AL117348.1, AL117378.2, AL117379.1, AL118505.1, AL118558.3, AL121578.3, AL121612.1, AL121672.1, AL121757.2, AL121761.1, AL121790.2, AL121796.1,
AL121820.2, AL121890.5, AL121894.2, AL121906.1, AL121970.1, AL121985.1, AL121988.1, AL121999.1, AL122017.1, AL122125.1, AL132711.1, AL132712.1, AL132801.1, AL132857.1, AL133215.1, AL133216.1, AL133230.1, AL133260.2, AL133297.1, AL133299.1, AL133342.1, AL133343.1, AL133346.1, AL133387.1, AL133396.2,
AL133410.1, AL133467.2, AL133481.1, AL133551.1, AL135902.2, AL135905.1, AL135910.1, AL135999.3, AL136131.3, AL136141.1, AL136295.2, AL136298.1, AL136301.1, AL136307.1, AL136309.4, AL136361.1, AL136376.1, AL136531.1, AL136964.1, AL136982.7, AL136985.2, AL137009.1, AL137060.3, AL137230.1, AL137246.2,
AL137796.1, AL137802.2, AL137856.1, AL138760.1, AL138762.1, AL138767.1, AL138831.1, AL138831.2, AL138885.2, AL138895.1, AL138966.2, AL138995.1, AL139023.1, AL139035.1, AL139081.1, AL139099.1, AL139099.4, AL139120.1, AL139124.1, AL139161.1, AL139230.1, AL139246.4, AL139246.5, AL139286.2, AL139287.1,
AL139288.1, AL139316.1, AL139383.1, AL139384.2, AL139412.1, AL139420.2, AL139424.1, AL139807.1, AL157371.1, AL157373.2, AL157400.3, AL157400.5, AL157709.1, AL157786.1, AL157813.1, AL157888.1, AL157904.1, AL158071.4, AL158071.5, AL158151.3, AL158152.2, AL158196.1, AL158211.3, AL158835.2, AL160035.1,
AL160262.1, AL160290.1, AL160291.1, AL160313.1, AL160408.2, AL160408.3, AL160408.4, AL160411.1, AL161421.1, AL161640.1, AL161668.1, AL161668.4, AL161669.1, AL161669.3, AL161729.1, AL161756.1, AL161772.1, AL161785.2, AL161785.3, AL161937.1, AL161938.1, AL162151.1, AL162171.1, AL162231.2, AL162258.2,
AL162311.3, AL162386.2, AL162400.1, AL162591.2, AL162595.2, AL162632.3, AL163953.1, AL352984.1, AL353581.1, AL353604.1, AL353622.2, AL353633.1, AL353708.1, AL353708.3, AL353732.1, AL353747.2, AL353771.1, AL353801.1, AL353801.3, AL353803.2, AL353803.4, AL353803.5, AL353811.1, AL354674.1, AL354707.1,
AL354836.1, AL354861.3, AL354892.1, AL354892.2, AL354919.1, AL354919.2, AL355001.2, AL355075.4, AL355076.2, AL355102.5, AL355112.1, AL355297.2, AL355303.1, AL355310.3, AL355376.1, AL355472.2, AL355472.3, AL355482.1, AL355490.2, AL355803.1, AL355810.1, AL355834.1, AL355870.1, AL355974.1, AL356309.1,
AL356310.1, AL356441.1, AL356481.3, AL356488.2, AL356652.1, AL356859.1, AL356966.1, AL357033.3, AL357054.3, AL357078.1, AL357127.1, AL357140.2, AL357314.1, AL357518.1, AL357552.2, AL357936.1, AL358115.1, AL358176.4, AL358292.1, AL358334.3, AL358472.4, AL358473.1, AL358613.2, AL358790.1, AL358933.1,
AL359091.3, AL359182.1, AL359232.1, AL359258.2, AL359317.1, AL359397.1, AL359710.1, AL359711.2, AL359878.1, AL359880.1, AL359915.1, AL359979.1, AL360012.1, AL360181.1, AL360182.2, AL360268.1, AL360268.2, AL360270.3, AL365181.4, AL365356.3, AL365356.4, AL365436.2, AL390066.1, AL390243.1, AL390294.1,
AL390718.1, AL390719.2, AL390816.2, AL390856.1, AL391069.3, AL391262.1, AL392046.1, AL392172.1, AL442128.2, AL445190.1, AL445490.1, AL445645.1, AL449266.1, AL449423.1, AL450263.1, AL450267.1, AL450344.3, AL450468.2, AL450469.1, AL450992.1, AL451007.2, AL451042.1, AL451069.2, AL451085.1, AL451137.2,
AL499627.1, AL512274.1, AL512288.1, AL512306.3, AL512310.9, AL512488.1, AL512598.1, AL512604.3, AL512625.2, AL512643.1, AL512785.1, AL512791.1, AL513165.1, AL513211.1, AL513314.1, AL513320.1, AL513327.1, AL583722.1, AL583722.2, AL583810.2, AL583839.1, AL583852.1, AL589745.2, AL589935.1, AL589990.1,
AL590133.1, AL590302.1, AL590408.1, AL590440.1, AL590483.1, AL590483.2, AL590644.1, AL590648.2, AL590666.3, AL590714.1, AL590787.1, AL590867.1, AL591742.2, AL592071.1, AL592146.1, AL592164.1, AL592295.4, AL592402.1, AL592424.1, AL592430.2, AL592431.1, AL592494.2, AL596087.3, AL596094.1, AL596244.1,
AL596247.1, AL603840.1, AL603962.1, AL606760.2, AL606970.1, AL627171.1, AL645608.1, AL645608.7, AL645608.8, AL645924.1, AL645939.4, AL645941.1, AL662844.3, AL662844.4, AL662884.1, AL662889.1, AL672277.1, AL683887.1, AL691403.2, AL691420.1, AL691432.2, AL691482.3, AL731533.1, AL731555.1, AL731577.1,
AL731577.2, AL731684.1, AL732314.6, AL807740.1, AL807752.2, AL807752.3, AL807752.5, AL807757.2, AL928921.1, ALAD, ALAS1, ALB, ALCAM, ALDH16A1, ALDH18A1, ALDH1A1, ALDH1A2, ALDH1A3, ALDH1A3-AS1, ALDH1B1, ALDH1L1, ALDH1L1-AS2, ALDH1L2, ALDH2, ALDH3A1,
ALDH3A2, ALDH3B1, ALDH3B2, ALDH4A1, ALDH5A1, ALDH6A1, ALDH7A1, ALDH8A1, ALDH9A1, ALDOA, ALDOB, ALDOC, ALG1, ALG10, ALG10B, ALG11, ALG12, ALG13, ALG14, ALG1L10P, ALG1L1P, ALG1L2, ALG1L5P, ALG1L9P, ALG2,
ALG3, ALG5, ALG6, ALG8, ALG9, ALK, ALKBH1, ALKBH2, ALKBH3, ALKBH3-AS1, ALKBH4, ALKBH5, ALKBH6, ALKBH7, ALKBH8, ALLC, ALMS1, ALMS1P1, ALOX12B, ALOX12P2, ALOX15, ALOX5, ALOX5AP, ALOXE3, ALPI,
ALPK1, ALPK2, ALPL, ALS2, ALS2CL, ALYREF, AMACR, AMBP, AMBRA1, AMD1, AMDHD1, AMDHD2, AMER1, AMER3, AMFR, AMHR2, AMIGO1, AMIGO2, AMIGO3, AMMECR1, AMMECR1L, AMN, AMN1, AMN1-AS1, AMOT,
AMOTL1, AMOTL2, AMPD2, AMPD3, AMT, AMZ1, AMZ2, AMZ2P1, ANAPC1, ANAPC10, ANAPC11, ANAPC13, ANAPC15, ANAPC15P2, ANAPC16, ANAPC2, ANAPC4, ANAPC5, ANAPC7, ANG, ANGEL1, ANGEL2, ANGPTL1, ANGPTL2, ANGPTL3,
ANGPTL4, ANGPTL6, ANGPTL8, ANK1, ANK2, ANK3, ANKAR, ANKDD1A, ANKDD1B, ANKEF1, ANKFN1, ANKFY1, ANKH, ANKHD1, ANKHD1-DT, ANKHD1-EIF4EBP3, ANKIB1, ANKK1, ANKLE2, ANKMY1, ANKMY2, ANKRA2, ANKRD1, ANKRD10, ANKRD11,
ANKRD11-AS2, ANKRD12, ANKRD13A, ANKRD13B, ANKRD13C, ANKRD13C-DT, ANKRD13D, ANKRD16, ANKRD17, ANKRD17-DT, ANKRD18B, ANKRD19P, ANKRD2, ANKRD20A3P, ANKRD20A5P, ANKRD22, ANKRD23, ANKRD24, ANKRD26, ANKRD27, ANKRD28, ANKRD29, ANKRD31, ANKRD33B, ANKRD33BP1,
ANKRD34A, ANKRD36, ANKRD36B, ANKRD36C, ANKRD37, ANKRD39, ANKRD40, ANKRD40CL, ANKRD42, ANKRD42-DT, ANKRD44, ANKRD46, ANKRD49, ANKRD50, ANKRD52, ANKRD53, ANKRD54, ANKRD55, ANKRD55-AS1, ANKRD6, ANKRD62, ANKRD63, ANKRD65, ANKRD7, ANKRD9,
ANKS1A, ANKS1B, ANKS3, ANKS4B, ANKS6, ANKUB1, ANKZF1, ANLN, ANO1, ANO10, ANO2, ANO3, ANO4, ANO6, ANO7, ANO8, ANO9, ANP32A, ANP32B, ANP32E, ANPEP, ANTKMT, ANTXR1, ANTXR2, ANXA1,
ANXA10, ANXA11, ANXA2, ANXA2R, ANXA2R-AS1, ANXA3, ANXA4, ANXA5, ANXA6, ANXA7, ANXA8, ANXA8L1, ANXA9, AOAH, AOC1, AOC3, AOC4P, AOPEP, AOX1, AP000265.1, AP000282.1, AP000347.2, AP000350.5, AP000355.1, AP000424.2,
AP000431.2, AP000462.1, AP000640.1, AP000692.2, AP000721.2, AP000757.2, AP000769.2, AP000781.1, AP000808.1, AP000821.1, AP000864.1, AP000879.1, AP000879.2, AP000892.1, AP000894.4, AP000915.2, AP000936.1, AP000944.1, AP001062.2, AP001107.2, AP001107.3, AP001107.5, AP001157.1, AP001160.2, AP001160.3,
AP001172.2, AP001178.1, AP001198.2, AP001266.1, AP001267.1, AP001267.2, AP001267.4, AP001269.4, AP001330.1, AP001330.4, AP001363.2, AP001372.1, AP001412.1, AP001432.1, AP001437.1, AP001442.1, AP001453.1, AP001453.2, AP001469.3, AP001496.2, AP001595.1, AP001619.1, AP001625.1, AP001625.2, AP001628.2,
AP001652.1, AP001781.1, AP001880.2, AP001922.6, AP001972.4, AP002336.1, AP002358.1, AP002360.2, AP002433.1, AP002478.2, AP002518.2, AP002761.2, AP002761.4, AP002807.1, AP002892.2, AP002893.1, AP003031.1, AP003043.1, AP003059.1, AP003059.2, AP003064.1, AP003066.1, AP003068.1, AP003068.3, AP003119.1,
AP003119.3, AP003128.1, AP003174.1, AP003306.1, AP003354.2, AP003392.4, AP003396.3, AP003419.2, AP003419.3, AP003472.2, AP003498.1, AP003555.1, AP003555.2, AP003680.1, AP003717.1, AP004609.1, AP004609.3, AP005131.2, AP005131.4, AP005137.2, AP005202.1, AP005264.1, AP005329.3, AP005432.2, AP006621.1,
AP006621.4, AP006623.1, AP006748.1, AP1AR, AP1B1, AP1G1, AP1G2, AP1M1, AP1M2, AP1S1, AP1S3, AP2A1, AP2A2, AP2B1, AP2M1, AP2S1, AP3B1, AP3B2, AP3D1, AP3M1, AP3M2, AP3S1, AP3S2, AP4B1, AP4B1-AS1,
AP4E1, AP4M1, AP4S1, AP5B1, AP5M1, AP5S1, AP5Z1, APAF1, APBA1, APBA3, APBB1, APBB1IP, APBB2, APBB3, APC, APC2, APCS, APEH, APEX1, APEX2, APH1A, APH1B, API5, APIP, APLF,
APLP1, APLP2, APMAP, APOA1, APOA2, APOA4, APOA5, APOB, APOBEC1, APOBEC3A, APOBEC3B, APOBEC3C, APOBEC3D, APOBEC3F, APOBEC3G, APOBEC4, APOC1, APOC2, APOC3, APOC4, APOD, APOE, APOF, APOH, APOL1,
APOL2, APOL3, APOL4, APOL6, APOLD1, APOLTP, APOM, APOO, APOOL, APP, APP-DT, APPBP2, APPL1, APPL2, APRG1, APRT, APTR, APTX, AQP10, AQP11, AQP3, AQP4, AQP4-AS1, AQP5, AQP5-AS1,
AQP6, AQP7, AQP8, AQP9, AQR, AR, ARAF, ARAP1, ARAP2, ARAP2-AS1, ARAP3, ARB2A, ARCN1, AREG, AREL1, ARF1, ARF3, ARF4, ARF5, ARF6, ARFGAP1, ARFGAP2, ARFGAP3, ARFGEF1, ARFGEF1-DT,
ARFGEF2, ARFGEF3, ARFIP1, ARFIP2, ARFRP1, ARG1, ARG2, ARGLU1, ARHGAP1, ARHGAP10, ARHGAP11A, ARHGAP11B-DT, ARHGAP12, ARHGAP15, ARHGAP17, ARHGAP18, ARHGAP19, ARHGAP19-SLIT1, ARHGAP20, ARHGAP21, ARHGAP22, ARHGAP23, ARHGAP24, ARHGAP25, ARHGAP26,
ARHGAP27, ARHGAP29, ARHGAP29-AS1, ARHGAP30, ARHGAP31-AS1, ARHGAP32, ARHGAP33, ARHGAP4, ARHGAP40, ARHGAP42, ARHGAP42-AS1, ARHGAP44, ARHGAP45, ARHGAP5, ARHGAP8, ARHGAP9, ARHGDIA, ARHGDIB, ARHGDIG, ARHGEF1, ARHGEF10L, ARHGEF11, ARHGEF12, ARHGEF16, ARHGEF17
